KAINIC ACID
Homo sapiens, Harmonizome dataset DGIdb Drug Targets 2026

A pyrrolidinecarboxylic acid that has formula C10H15NO4. (Chemical Entities of Biological Interest Ontology, CHEBI_31746)

Link: https://dgidb.org/results?searchType=drug&searchTerms=KAINIC ACID
Set type: drug
Association: protein-drug associations by data aggregation and curation
Measurement: association by data aggregation

Genes (8):
- GRIK5 (glutamate ionotropic receptor kainate type subunit 5)
- GRIK4 (glutamate ionotropic receptor kainate type subunit 4)
- GRIK1 (glutamate ionotropic receptor kainate type subunit 1)
- GRIK2 (glutamate ionotropic receptor kainate type subunit 2)
- KAT2A (lysine acetyltransferase 2A)
- HPGD (15-hydroxyprostaglandin dehydrogenase)
- ALDH1A1 (aldehyde dehydrogenase 1 family member A1)
- KDM4A (lysine demethylase 4A)
